Disease: Dyslexia
Organism: Homo sapiens
Source: DisGeNET, all sources
Class: Mental or Behavioral Dysfunction
UMLS: C0476254

Score 0.3 or more (1):
- DNAAF4 (dynein axonemal assembly factor 4)

Score 0.1 to 0.3 (30):
- PCSK6 (proprotein convertase subtilisin/kexin type 6)
- APC (APC regulator of Wnt signaling pathway)
- SARDH (sarcosine dehydrogenase)
- GABRA1 (gamma-aminobutyric acid type A receptor subunit alpha1)
- GABRB3 (gamma-aminobutyric acid type A receptor subunit beta3)
- GABRG2 (gamma-aminobutyric acid type A receptor subunit gamma2)
- GCLC (glutamate-cysteine ligase catalytic subunit)
- GRN (granulin precursor)
- MAPT (microtubule associated protein tau)
- PSEN1 (presenilin 1)
- ROBO1 (roundabout guidance receptor 1)
- SLC2A1 (solute carrier family 2 member 1)
- STIM1 (stromal interaction molecule 1)
- VCP (valosin containing protein)
- PLA2G6 (phospholipase A2 group VI)
- JRK (Jrk helix-turn-helix protein)
- DNAH11 (dynein axonemal heavy chain 11)
- SQSTM1 (sequestosome 1)
- CACNA1H (calcium voltage-gated channel subunit alpha1 H)
- KIAA0319 (KIAA0319)
- PNKP (polynucleotide kinase 3'-phosphatase)
- RBFOX2 (RNA binding fox-1 homolog 2)
- CHMP2B (charged multivesicular body protein 2B)
- DCDC2 (doublecortin domain containing 2)
- TREM2 (triggering receptor expressed on myeloid cells 2)
- TMEM106B (transmembrane protein 106B)
- INIP (INTS3 and NABP interacting protein)
- CCDC136 (coiled-coil domain containing 136)
- OPA3 (outer mitochondrial membrane lipid metabolism regulator OPA3)
- C9orf72 (C9orf72-SMCR8 complex subunit)

Score below 0.1, mostly text-mined (87):
- DYX3 (dyslexia susceptibility 3)
- FOXP2 (forkhead box P2)
- DYX8 (dyslexia susceptibility 8)
- DNAAF4 (dynein axonemal assembly factor 4)
- SHC2 (SHC adaptor protein 2)
- KIAA0319L (KIAA0319 like)
- RAN (RAN, member RAS oncogene family)
- MRPL19 (mitochondrial ribosomal protein L19)
- NEDD4L (NEDD4 like E3 ubiquitin protein ligase)
- CNTNAP2 (contactin associated protein 2)
- TDP2 (tyrosyl-DNA phosphodiesterase 2)
- ELK3 (ETS transcription factor ELK3)
- MOG (myelin oligodendrocyte glycoprotein)
- SLC6A3 (solute carrier family 6 member 3)
- DOCK4 (dedicator of cytokinesis 4)
- ATP2C2 (ATPase secretory pathway Ca2+ transporting 2)
- ACOT13 (acyl-CoA thioesterase 13)
- CMIP (c-Maf inducing protein)
- EBPL (EBP like)
- MYO18B (myosin XVIIIB)
- PARP1 (poly(ADP-ribose) polymerase 1)
- APOB (apolipoprotein B)
- ARSD (arylsulfatase D)
- BDNF (brain derived neurotrophic factor)
- COMT (catechol-O-methyltransferase)
- CYP19A1 (cytochrome P450 family 19 subfamily A member 1)
- DBH (dopamine beta-hydroxylase)
- DLD (dihydrolipoamide dehydrogenase)
- DRD2 (dopamine receptor D2)
- DRD3 (dopamine receptor D3)
- DRD4 (dopamine receptor D4)
- TSC22D3 (TSC22 domain family member 3)
- ELK1 (ETS transcription factor ELK1)
- ESR2 (estrogen receptor 2)
- FLNA (filamin A)
- FMR1 (fragile X messenger ribonucleoprotein 1)
- GABBR1 (gamma-aminobutyric acid type B receptor subunit 1)
- GRIN2B (glutamate ionotropic receptor NMDA type subunit 2B)
- HMGB1 (high mobility group box 1)
- HRAS (HRas proto-oncogene, GTPase)
- PRMT2 (protein arginine methyltransferase 2)
- SMAD2 (SMAD family member 2)
- MC5R (melanocortin 5 receptor)
- MYO5B (myosin VB)
- NRGN (neurogranin)
- NSF (N-ethylmaleimide sensitive factor, vesicle fusing ATPase)
- OTX1 (orthodenticle homeobox 1)
- PCNT (pericentrin)
- RELN (reelin)
- RHCE (Rh blood group CcEe antigens)
- RHD (Rh blood group D antigen)
- SFPQ (splicing factor proline and glutamine rich)
- SOX4 (SRY-box transcription factor 4)
- STATH (statherin)
- TAT (tyrosine aminotransferase)
- TCF4 (transcription factor 4)
- GCFC2 (GC-rich sequence DNA-binding factor 2)
- TRD (T cell receptor delta locus)
- TLE3 (TLE family member 3, transcriptional corepressor)
- TRC-GCA24-1 (tRNA-Cys (GCA) 24-1)
- EPM2A (EPM2A glucan phosphatase, laforin)
- DGKI (diacylglycerol kinase iota)
- ARHGEF2 (Rho/Rac guanine nucleotide exchange factor 2)
- VAPA (VAMP associated protein A)
- SLIT2 (slit guidance ligand 2)
- SEMA4F (ssemaphorin 4F)
- KCNH4 (potassium voltage-gated channel subfamily H member 4)
- PCDH11X (protocadherin 11 X-linked)
- GPSM2 (G protein signaling modulator 2)
- NAGPA (N-acetylglucosamine-1-phosphodiester alpha-N-acetylglucosaminidase)
- BCL11A (BCL11 transcription factor A)
- DYM (dymeclin)
- PCDHG@ (protocadherin gamma cluster)
- SLC2A4RG (SLC2A4 regulator)
- GNPTAB (N-acetylglucosamine-1-phosphate transferase subunits alpha and beta)
- ZNF385D (zinc finger protein 385D)
- NDEL1 (nudE neurodevelopment protein 1 like 1)
- EVA1A (eva-1 homolog A, regulator of programmed cell death)
- GNPTG (N-acetylglucosamine-1-phosphate transferase subunit gamma)
- ZNF804A (zinc finger protein 804A)
- CNTNAP5 (contactin associated protein family member 5)
- KCNH8 (potassium voltage-gated channel subfamily H member 8)
- NRSN1 (neurensin 1)
- DYX5 (dyslexia susceptibility 5)
- DYX6 (dyslexia susceptibility 6)
- KAAG1 (kidney associated DCDC2 antisense RNA 1)
- DYX9 (dyslexia susceptibility 9)
